Organism: Macaca mulatta
Source: Gene Ontology annotations
Aspect: cellular component
Evidence codes: IEA electronic annotation

Genes annotated directly (2):
- IL1RAP: part of, IEA
- IL1R2: part of, IEA

GO term: interleukin-1 receptor complex
A protein complex that binds interleukin-1; comprises an alpha and a beta subunit.
Identifier: GO:0045323
Synonyms: IL-1 receptor complex
Parent terms: is a plasma membrane signaling receptor complex
